Organism: Homo sapiens
Source: Harmonizome dataset GO Biological Process Annotations 2015
Set type: biological process

Genes (55):
- ADAM8 (ADAM metallopeptidase domain 8)
- AGT (angiotensinogen)
- ATP6AP1 (ATPase H+ transporting accessory protein 1)
- B4GALT1 (beta-1,4-galactosyltransferase 1)
- BAX (BCL2 associated X, apoptosis regulator)
- BGLAP (bone gamma-carboxyglutamate protein)
- CA2 (carbonic anhydrase 2)
- CALCA (calcitonin related polypeptide alpha)
- CARTPT (CART prepropeptide)
- CD38 (CD38 molecule)
- CSF1R (colony stimulating factor 1 receptor)
- CSK (C-terminal Src kinase)
- CST3 (cystatin C)
- DCSTAMP (dendrocyte expressed seven transmembrane protein)
- FLT4 (fms related receptor tyrosine kinase 4)
- FSHB (follicle stimulating hormone subunit beta)
- GJA1 (gap junction protein alpha 1)
- GREM1 (gremlin 1, DAN family BMP antagonist)
- HRG (histidine rich glycoprotein)
- IAPP (islet amyloid polypeptide)
- IL12B (interleukin 12B)
- IL15 (interleukin 15)
- IL18 (interleukin 18)
- IL2 (interleukin 2)
- IL20RA (interleukin 20 receptor subunit alpha)
- IL21 (interleukin 21)
- IL23A (interleukin 23 subunit alpha)
- INPP4B (inositol polyphosphate-4-phosphatase type II B)
- ITGB3 (integrin subunit beta 3)
- LRP5 (LDL receptor related protein 5)
- LRP6 (LDL receptor related protein 6)
- LTBP3 (latent transforming growth factor beta binding protein 3)
- MC4R (melanocortin 4 receptor)
- MEPE (matrix extracellular phosphoglycoprotein)
- NF1 (neurofibromin 1)
- P2RX7 (purinergic receptor P2X 7)
- PDK4 (pyruvate dehydrogenase kinase 4)
- PPARGC1B (PPARG coactivator 1 beta)
- S1PR1 (sphingosine-1-phosphate receptor 1)
- SFRP1 (secreted frizzled related protein 1)
- SIGLEC15 (sialic acid binding Ig like lectin 15)
- SPP1 (secreted phosphoprotein 1)
- SRC (SRC proto-oncogene, non-receptor tyrosine kinase)
- SUCO (SUN domain containing ossification factor)
- SYK (spleen associated tyrosine kinase)
- TFRC (transferrin receptor)
- TGFB1 (transforming growth factor beta 1)
- THBS4 (thrombospondin 4)
- TMBIM1 (transmembrane BAX inhibitor motif containing 1)
- TMEM64 (transmembrane protein 64)
- TNFAIP3 (TNF alpha induced protein 3)
- TNFRSF11B (TNF receptor superfamily member 11b)
- TNFSF11 (TNF superfamily member 11)
- TP53 (tumor protein p53)
- VDR (vitamin D receptor)

Gene list: regulation of tissue remodeling
Any process that modulates the frequency, rate, or extent of tissue remodeling. (Gene Ontology, GO_0034103)
Link: http://amigo.geneontology.org/amigo/term/GO:0034103
